Organism: Homo sapiens
Source: miEAA, GO Annotations indirect mature

microRNAs (4):
- hsa-miR-200a-3p
- hsa-miR-552-5p
- hsa-miR-141-3p
- hsa-miR-302c-5p

microRNA set: S-shaped body morphogenesis (GO:0072050)
